WNT6 (Homo sapiens): relations recorded in MSigDB transcription factor motif sets

WNT6 has its expression controlled by CEBPA; CEBPB; CEBPD; CRX; GATA1; HNF1A; HOXA9; JUN; LEF1; LMO2; MEIS1; MSX1; MYOD1; PAX4; POU2F1; POU3F1; REPIN1; RUNX2; SPI1; TAL1; TCF12; TCF3; TCF4; TFAP4; ZEB1.